chronic lymphocytic leukemia
Homo sapiens, Harmonizome dataset GAD Gene-Disease Associations

A chronic leukemia characterized by abnormal B-lymphocytes and often generalized lymphadenopathy. In patients presenting predominately with blood and bone marrow involvement it is called chronic lymphocytic leukemia (CLL); in those predominately with enlarged lymph nodes it is called small lymphocytic lymphoma. These terms represent spectrums of the same disease. (Experimental Factor Ontology, EFO_0000095)

Set type: disease
Association: gene-disease associations curated from genetic association studies
Measurement: genetic association by data aggregation from genome-wide association and other genetic association studies

Genes (15):
- ACOXL (acyl-CoA oxidase like)
- BCL2L11 (BCL2 like 11)
- CPEB1 (cytoplasmic polyadenylation element binding protein 1)
- CXXC1 (CXXC finger protein 1)
- FARP2 (FERM, ARH/RhoGEF and pleckstrin domain protein 2)
- GRAMD1B (GRAM domain containing 1B)
- IRF4 (interferon regulatory factor 4)
- IRF8 (interferon regulatory factor 8)
- MBD1 (methyl-CpG binding domain protein 1)
- NEDD4 (NEDD4 E3 ubiquitin protein ligase)
- PRKD2 (protein kinase D2)
- RFX7 (regulatory factor X7)
- SP110 (SP110 nuclear body protein)
- SP140 (SP140 nuclear body protein)
- STRN4 (striatin 4)
